Gene list: irregular vertebral endplates
Species: Homo sapiens
Database: Harmonizome dataset HPO Gene-Disease Associations
Description: An irregular surface of the vertebral end plates, which are normally relatively smooth. (Human Phenotype Ontology, HP_0003301)
Link: http://compbio.charite.de/hpoweb/showterm?id=HP:0003301
Set type: phenotype
Association: gene-phenotype associations by mapping disease genes to disease phenotypes
Measurement: association by data aggregation

Genes (14):
KIF22, MMP13, COMP, COL2A1, CHST3, TRAPPC2, PAPSS2, EIF2AK3, GNPAT, COL10A1, ZBTB20, ACP5, SLC39A13, B3GALT6
